Organism: Sus scrofa
Source: Gene Ontology annotations
Aspect: molecular function
Evidence codes: IEA electronic annotation

Genes annotated directly (1):
- TLR6 (toll like receptor 6): enables, IEA

GO term: diacyl lipopeptide binding
Binding to a lipopeptide containing a nonprotein moiety consisting of two acyl groups.
Identifier: GO:0042498
Synonyms: diacylated lipopeptide binding
Parent terms: is a lipopeptide binding
